# EPHA3 (EPH receptor A3)

Organism: Homo sapiens
Source: KEA3, The Kinase Library library
Content: substrates predicted from peptide-array kinase motifs

Predicted substrates (79):
ABRAXAS2, AFAP1, AKAP8, ALOX5, ANTXR1, ARAF, ARAP1, ARAP3, ARG1, ARHGAP35, ARHGEF10L, ARHGEF16, ARRDC3, BCAR1, BLNK, CD22, CD6, CDH2, CENPE, CNOT9, CSF2RB, DICER1, DOK1, DYNC1LI2, ELMO1,
EMD, FCRL4, FYB2, GBE1, GCSAML, HCLS1, INPPL1, IPO8, IRS2, JAK2, KCNN1, KIT, LAX1, LPP, LRBA, LSM14B, LY6G6F, MCEMP1, MYC, N4BP3, NEDD9, PALMD, PARD3, PDCD1, PJA2,
PLEKHA6, PPBP, PRNP, PSMB4, PTK2, PTK2B, PTPRB, RABL6, RAPGEF1, SH2D1B, SHE, SIGLEC10, SKAP2, SLC4A1, SRCIN1, STK4, SYNCRIP, SYNJ2, THEMIS2, TIAM1, TMC5, TOM1L1, TRIM9, TRIOBP, TWF1,
UBAP2L, VAV1, VAV2, YEATS2
